Polydactyly
Homo sapiens, Enrichr library Jensen DISEASES

Set type: genes associated with a disease
Resource: http://diseases.jensenlab.org/

Genes (92):
- LMBR1 (limb development membrane protein 1)
- TMEM231 (transmembrane protein 231)
- EN2 (engrailed homeobox 2)
- FGF4 (fibroblast growth factor 4)
- CFAP418 (cilia and flagella associated protein 418)
- DPH5 (diphthamide biosynthesis 5)
- FBXW4 (F-box and WD repeat domain containing 4)
- KIF7 (kinesin family member 7)
- KIAA0586 (KIAA0586)
- GLI3 (GLI family zinc finger 3)
- TTC21B (tetratricopeptide repeat domain 21B)
- HYLS1 (HYLS1 centriolar and ciliogenesis associated)
- PTCH1 (patched 1)
- RIMS4 (regulating synaptic membrane exocytosis 4)
- WDR19 (WD repeat domain 19)
- IFT52 (intraflagellar transport 52)
- MKKS (MKKS centrosomal shuttling protein)
- DPH3 (diphthamide biosynthesis 3)
- TMEM216 (transmembrane protein 216)
- LZTFL1 (leucine zipper transcription factor like 1)
- BBS2 (Bardet-Biedl syndrome 2)
- CEP290 (centrosomal protein 290)
- HOXA2 (homeobox A2)
- MSX2 (msh homeobox 2)
- DYNLT2B (dynein light chain Tctex-type 2B)
- BBS1 (Bardet-Biedl syndrome 1)
- TMEM67 (transmembrane protein 67)
- HOXA13 (homeobox A13)
- IFT81 (intraflagellar transport 81)
- C2CD3 (C2 domain containing 3 centriole elongation regulator)
- GLI2 (GLI family zinc finger 2)
- TCTN3 (tectonic family member 3)
- HAND2 (heart and neural crest derivatives expressed 2)
- BMP4 (bone morphogenetic protein 4)
- ARL6 (ARF like GTPase 6)
- SHH (sonic hedgehog signaling molecule)
- NPHP1 (nephrocystin 1)
- BBS12 (Bardet-Biedl syndrome 12)
- BBS10 (Bardet-Biedl syndrome 10)
- EVC2 (EvC ciliary complex subunit 2)
- IFT80 (intraflagellar transport 80)
- HOXD13 (homeobox D13)
- WDR35 (WD repeat domain 35)
- SATB2 (SATB homeobox 2)
- CPLANE1 (ciliogenesis and planar polarity effector complex subunit 1)
- LINC00244 (long independently transcribed non-coding RNA 244)
- SALL1 (spalt like transcription factor 1)
- WDPCP (WD repeat containing planar cell polarity effector)
- ARL13B (ARF like GTPase 13B)
- B9D1 (B9 domain containing 1)
- BBIP1 (BBSome interacting protein 1)
- INTU (inturned planar cell polarity protein)
- MPPH
- MKS1 (MKS transition zone complex subunit 1)
- NEK1 (NIMA related kinase 1)
- RNF32 (ring finger protein 32)
- MIPOL1 (mirror-image polydactyly 1)
- ALX3 (ALX homeobox 3)
- BBS9 (Bardet-Biedl syndrome 9)
- HOXD12 (homeobox D12)
- CC2D2A (coiled-coil and C2 domain containing 2A)
- TMEM107 (transmembrane protein 107)
- DYNC2I1 (dynein 2 intermediate chain 1)
- ZSWIM6 (zinc finger SWIM-type containing 6)
- TTC8 (tetratricopeptide repeat domain 8)
- FGF8 (fibroblast growth factor 8)
- OFD1 (OFD1 centriole and centriolar satellite protein)
- NODAL (nodal growth differentiation factor)
- BBS7 (Bardet-Biedl syndrome 7)
- TBC1D32 (TBC1 domain family member 32)
- SDCCAG8 (SHH signaling and ciliogenesis regulator SDCCAG8)
- CCDC122 (coiled-coil domain containing 122)
- MSX1 (msh homeobox 1)
- PIK3R2 (phosphoinositide-3-kinase regulatory subunit 2)
- IHH (Indian hedgehog signaling molecule)
- NOM1 (nucleolar protein with MIF4G domain 1)
- HOXD11 (homeobox D11)
- BBS5 (Bardet-Biedl syndrome 5)
- IFT56 (intraflagellar transport 56)
- DHCR7 (7-dehydrocholesterol reductase)
- DYNC2I2 (dynein 2 intermediate chain 2)
- AHI1 (Abelson helper integration site 1)
- SUFU (SUFU negative regulator of hedgehog signaling)
- EVC (EvC ciliary complex subunit 1)
- ALX4 (ALX homeobox 4)
- BBS4 (Bardet-Biedl syndrome 4)
- B9D2 (B9 domain containing 2)
- ZP2 (zona pellucida glycoprotein 2)
- TRIM32 (tripartite motif containing 32)
- DYNC2H1 (dynein cytoplasmic 2 heavy chain 1)
- GLI1 (GLI family zinc finger 1)
- DYNC2LI1 (dynein cytoplasmic 2 light intermediate chain 1)
